Organism: Homo sapiens
Source: Enrichr library Tabula Sapiens
Set type: marker genes of a cell type
Resource: https://tabula-sapiens-portal.ds.czbiohub.org/

Genes (100):
AKR1B1 CALM1 CD24 CD81 CLU COX7C EEF1A1 FAM107B FAU FTH1 FTL GAPDH GSTM3 GSTP1 HSP90AB1 ID1 MT-ATP6 MT-CO1 MT-CO2 MT-CO3 MT-CYB MT-ND3 MT-ND4 MT2A NACA
NUPR1 PGC PPDPF PTMA RACK1 RPL10A RPL11 RPL12 RPL13A RPL14 RPL15 RPL18 RPL18A RPL19 RPL21 RPL23A RPL26 RPL27A RPL28 RPL29 RPL3 RPL30 RPL32 RPL34 RPL35
RPL35A RPL36 RPL36AL RPL37 RPL37A RPL38 RPL39 RPL41 RPL5 RPL6 RPL7A RPL8 RPL9 RPLP0 RPLP1 RPLP2 RPS11 RPS13 RPS14 RPS15 RPS15A RPS16 RPS18 RPS19 RPS2
RPS20 RPS21 RPS23 RPS24 RPS25 RPS27 RPS27A RPS28 RPS29 RPS3 RPS3A RPS4X RPS5 RPS6 RPS7 RPS8 RPS9 RPSA S100A11 SEMG1 SEMG2 SERF2 TMSB4X TPT1 UBA52

Set: Prostate-sperm
